# RBPJL (recombination signal binding protein for immunoglobulin kappa J region like)

Organism: Homo sapiens
Source: ChEA3 tissue library, cervix
Content: genes co-expressed with the factor in samples of this tissue

Co-expressed genes (300):
ABCG8, RP4-597N16.1, ODF4, RP13-672B3.5, MATN4, MROH2A, PKLR, RP11-739N20.3, COL23A1, RP11-681L4.2, CTB-10G5.1, RP11-681L4.1, ACTBP14, GNAT1, RP11-849F2.7, RP11-313H3.1, SLC6A13, AC020550.7, MGAT4C, AC005477.1, FNDC7, RP11-1167A19.6, GNAI2P2, RPL7P35, TMBIM7P,
RP11-486O13.5, SOWAHD, KIF17, AKR1B1P6, VHLL, AL590762.6, CTD-2552B11.3, OR10B1P, AP000648.6, CTC-311G1.1, ITIH2, RP11-158M2.6, EFCAB8, CRB2, AMPD1, AC133644.3, MPL, NPM1P46, ATP2B2, CELA2B, CACNG5, COLEC11, RP11-270F18.2, AC073551.1, KRABD2,
AC073072.6, RPL39P5, FCF1P6, RP11-559N14.6, RP5-930J4.5, VWA3A, RP11-59H1.1, FCAMR, TNP2, OR11H4, ITGB1BP2, IFNA7, RP11-618M23.1, SLC23A1, RAPSN, CTC-311G1.2, CELA2A, QRFP, RP11-179H18.8, SSX7, TNN, RP11-713C19.1, MRPL32P1, RP1-182O16.2, PHOX2B,
OTP, PROZ, RP11-40B20.1, NDUFB8P2, TEX13C, RP11-434I12.5, RP11-255B23.1, RP11-391L3.5, ITIH3, HLA-V, MAP2K3, THRAP3P1, MED28P1, COX6CP11, FABP2, AC064853.3, RAB3C, XXBAC-BPG16N22.5, LCT, RP11-712L6.8, RP11-63P12.2, SPATA32, CTD-2515H24.1, CMIP, RPS15AP7,
RP11-294L11.1, THEMIS3P, CDC27P1, RP11-685B14.3, RP11-215P8.1, TMPRSS7, CMKLR2, IFNWP18, CNTN2, WDR95P, CFAP74, DRD3, LDLRAD4, OPALIN, COP1P1, RPSAP69, PPIAP25, BNIPL, LRGUK, NR5A1, PGBD5, KRT8P28, RP11-534P19.1, F13B, DBX1,
RP5-1099C19.2, RP11-407N17.2, METTL25B, ADAMTSL4, CSNK1E, AC064836.3, RPSAP71, COX4I1P1, OR11M1P, ONECUT1, SMARCE1P3, TUBD1, DENND2B, PRKCE, CABLES2, PI4K2A, ENTR1P2, PRR13P4, SCN3B, KRT18P35, SLC25A39P2, GHSR, RCC2P8, BICD1P1, RP11-462D18.2,
IFNA10, CAPN12, SNAPC5, MTCO2P5, MAMSTR, RAD23BP2, OR7E23P, GS1-124K5.9, DUXAP6, RBM47, CTB-49A3.1, EFL1P2, TGM6, FHL2, DLEC1P1, RP11-546B8.1, KARS1P2, AC068491.3, MKI67P1, AL590762.7, ASB11, RP11-385D13.1, RP4-713B5.2, OR5AU1, RP11-184C23.4,
RP11-561G1.3, CYP51A1P2, UCN2, CTD-2233C11.3, IFNWP9, ZNF33CP, OR7E41P, NXPE1, TPRKBP1, SLC25A2, RPS29P6, TKTL2, GLDCP1, C10orf62, NATP, RP11-472E5.3, TRPS1, KRT8P29, CTD-2182N23.1, RP11-446E9.1, MCCD1, RXFP3, TSLIG2, RP11-529F4.1, KLF10,
AC002056.3, IFNWP15, METRNL, EPHX3, RP11-553L6.3, RP11-639E23.1, RP11-1084J3.1, IFNA17, SLC8A3, KLHL25, RP11-402L5.2, GPR151, GSTO2, RFKP2, CDHR5, PIGCP2, SLC25A20P1, CCDC73, RPSAP67, RP11-203I16.7, LHFPL4, ADAM5, ASS1P5, RP11-49I11.2, GPRC5D,
INF2, CTD-2299I21.1, RBBP8NL, RPL15P4, SIM1, NXPE2P1, B3GAT3P1, AC008171.1, RP11-430C7.2, DUSP4, CDC42EP2, TMEM247, GARIN2, RP11-234B24.5, ITPRIP, NUAK2, ZC2HC1B, RP11-457P14.6, MLNR, RASSF10, CH507-254M2.4, SPCS2P3, OR2AE1, RFPL4AP3, AP001425.14,
NRN1, RP11-409C19.2, CFAP141, RP11-294J22.5, DIPK1A, SPATA31G1, FBXW10, AC092066.6, HMGN1P6, SCGN, GRAP, RP11-642D6.1, AC016831.6, LIF, F9, MAP3K19, IFNWP5, COX6CP15, DUTP5, GPX3, SLC9A3P3, BTF3P6, MCF2L, RP11-383B24.3, PIGPP2,
BCAR3, RP11-2G17.1, SDAD1P2, ERVW-2, LARP7P3, AC079305.5, METTL15P1, SFTPA1, KLHL35, ACE3P, PMFBP1, UBE2CP3, CYP2C58P, ASB17, MINDY1, CTD-2267D19.7, MTND6P11, RP11-666A8.11, GCNT7, FOXL1, RP11-75N20.2, HPX, ITIH1, CIMIP2B, EIF4E
